Organism: Rattus norvegicus
Source: Reactome, Enrichment Map gene sets
Note: members projected from human orthologs

Genes (31):
Cnih3, Preb, Gria1, Areg, Sec22b, Lman2, F8, Sec24a, Folr1, Mcfd2, Tmed10, Cnih2, Col7a1, Gosr2, Serpina1, Lman1l, Ctsc, Mia3, Mia2, Stx5, Lman1, Cnih1, Sec23a, Tmed2, Cd59b,
Sec24b, Ctsz, Sar1b, Tgfa, Sec24d, Sec24c

Pathway: Cargo concentration in the ER
Identifier: R-RNO-5694530.1
